tRNA (guanine(37)-N1)-methyltransferase activity
Schizosaccharomyces pombe, Gene Ontology annotations

Catalysis of the reaction: S-adenosyl-L-methionine + guanine(37) in tRNA = N(1)-methylguanine(37) in tRNA + S-adenosyl-L-homocysteine.

Identifier: GO:0052906
Synonyms: tRNA (guanine(37)-N(1))-methyltransferase activity; tRNA (guanosine(37)-N(1))-methyltransferase activity; tRNA (guanosine(37)-N1-)-methyltransferase activity
Parent terms: is a tRNA (guanine) methyltransferase activity
Aspect: molecular function
Evidence codes: IEA electronic annotation; ISO sequence orthology

Genes annotated directly (1):
- trm5 (tRNA (guanine) methyltransferase Trm5): enables, IEA; ISO
